Organism: Homo sapiens
Source: miEAA, miRTarBase mature

microRNAs (76):
hsa-miR-765 hsa-miR-6779-5p hsa-miR-1273h-5p hsa-miR-4514 hsa-miR-6799-5p hsa-miR-519c-3p hsa-miR-6857-5p hsa-miR-4728-5p hsa-miR-6808-5p hsa-miR-3175 hsa-miR-20a-5p hsa-miR-1207-3p hsa-miR-4779 hsa-miR-4510 hsa-miR-1321 hsa-miR-4739 hsa-miR-6130 hsa-miR-3689b-3p hsa-miR-20b-5p hsa-miR-6726-5p hsa-miR-1910-3p hsa-miR-920 hsa-miR-106a-5p hsa-miR-450a-2-3p hsa-miR-1249-5p
hsa-miR-106b-5p hsa-miR-4660 hsa-miR-6883-5p hsa-miR-519a-3p hsa-miR-4633-3p hsa-miR-4716-3p hsa-miR-6797-5p hsa-miR-6763-5p hsa-miR-3944-5p hsa-miR-6893-5p hsa-miR-2110 hsa-miR-6129 hsa-miR-3612 hsa-miR-5591-5p hsa-miR-6810-5p hsa-miR-6511a-5p hsa-miR-519d-3p hsa-miR-6794-5p hsa-miR-3150a-3p hsa-miR-6825-5p hsa-miR-93-5p hsa-miR-30b-3p hsa-miR-3689a-3p hsa-miR-6500-5p hsa-miR-6127
hsa-miR-939-5p hsa-miR-526b-3p hsa-miR-4441 hsa-miR-6760-5p hsa-miR-3192-5p hsa-miR-4692 hsa-miR-4756-5p hsa-miR-6780a-5p hsa-miR-4300 hsa-miR-519b-3p hsa-miR-1343-5p hsa-miR-1827 hsa-miR-7106-5p hsa-miR-1301-3p hsa-miR-6785-5p hsa-miR-650 hsa-miR-6754-5p hsa-miR-149-3p hsa-miR-4270 hsa-miR-3689c hsa-miR-940 hsa-miR-6891-5p hsa-miR-4695-5p hsa-miR-5047 hsa-miR-6133
hsa-miR-17-5p

microRNA set: MINOS1-NBL1
